# UCCGCGA

Organism: Gallus gallus
Source: miEAA, miRBase Seed family mature

microRNAs (1):
gga-miR-12272-5p
